# EPHA2

Organism: Homo sapiens
Source: miEAA, miRTarBase mature

microRNAs (56):
hsa-miR-5187-5p, hsa-miR-4526, hsa-miR-141-3p, hsa-miR-4701-5p, hsa-miR-548s, hsa-miR-3675-5p, hsa-miR-186-5p, hsa-miR-4712-3p, hsa-miR-302c-5p, hsa-miR-6877-5p, hsa-miR-124-3p, hsa-miR-1185-5p, hsa-miR-1182, hsa-miR-1255a, hsa-miR-3660, hsa-miR-4253, hsa-miR-4270, hsa-miR-128-1-5p, hsa-miR-3133, hsa-miR-34a-5p, hsa-miR-4744, hsa-miR-520d-3p, hsa-miR-486-3p, hsa-miR-4441, hsa-miR-1197,
hsa-miR-6754-5p, hsa-miR-1286, hsa-miR-193b-3p, hsa-miR-8063, hsa-miR-2392, hsa-miR-4436a, hsa-miR-128-2-5p, hsa-miR-1255b-5p, hsa-miR-888-3p, hsa-miR-5000-3p, hsa-miR-6757-5p, hsa-miR-6762-5p, hsa-miR-4509, hsa-miR-3605-5p, hsa-miR-3622b-5p, hsa-miR-605-3p, hsa-miR-6721-5p, hsa-miR-588, hsa-miR-4435, hsa-miR-6845-5p, hsa-miR-940, hsa-miR-3679-5p, hsa-miR-6862-5p, hsa-miR-302b-5p, hsa-miR-302d-5p,
hsa-miR-211-3p, hsa-miR-16-5p, hsa-miR-200a-3p, hsa-miR-1227-5p, hsa-miR-3187-3p, hsa-miR-26b-5p
